Organism: Mus musculus
Source: Mouse Genome Informatics, Mammalian Phenotype annotations of single-gene genotypes

Genes whose perturbation gives this phenotype (51):
- Rad50 (RAD50 double strand break repair protein): Rad50<tm1Jpt>/Rad50<tm1Jpt> PMID:10377422
- Ddias (DNA damage-induced apoptosis suppressor): Ddias<tm1Enik>/Ddias<tm1Enik> PMID:17515607
- Ercc3 (excision repair cross-complementing rodent repair deficiency, complementation group 3): Ercc3<tm2Jhjh>/Ercc3<tm2Jhjh> PMID:19114557
- Tigar (Trp53 induced glycolysis regulatory phosphatase): Tigar<Gt(EUCE0047g05)Hmgu>/Tigar<Gt(EUCE0047g05)Hmgu> PMID:23726973
- Cdc25a (cell division cycle 25A): Cdc25a<tm1Dvb>/Cdc25a<tm1Dvb> PMID:18936171
- Akt1 (Akt serine/threonine kinase 1): Akt1<tm1Nhy>/Akt1<tm1Nhy> PMID:11544177
- Crebbp (CREB binding protein): Crebbp<tm1Dli>/Crebbp<+> PMID:22198154
- Hmgn1 (high mobility group nucleosomal binding domain 1): Hmgn1<tm1Mbus>/Hmgn1<tm1Mbus> PMID:16061652; Hmgn1<tm1Mbus>/Hmgn1<+> PMID:16061652
- Xrcc2 (X-ray repair complementing 2): Xrcc2<tm1Jtk>/Xrcc2<tm1Jtk> PMID:11118202
- Nhej1 (non-homologous end joining factor 1): Nhej1<tm1Fwa>/Nhej1<tm1Fwa> PMID:17360556; Nhej1<tm1Fwa>/Nhej1<tm1Fwa> PMID:18775323
- Cops6 (COP9 signalosome subunit 6): Cops6<Gt(RRI087)Byg>/Cops6<+> PMID:21317535
- Ninj1 (ninjurin 1): Ninj1<tm1b(KOMP)Wtsi>/Ninj1<+> PMID:23690620
- Fen1 (flap structure specific endonuclease 1): Fen1<tm1Klng>/Fen1<tm1Klng> PMID:12861020
- Nbn (nibrin): Nbn<tm1Xu>/Nbn<tm1Xu> PMID:11889050; Nbn<tm1Jpt>/Nbn<tm1Jpt> PMID:11967151
- Mxd3 (Max dimerization protein 3): Mxd3<tm1Rne>/Mxd3<tm1Rne> PMID:11154258
- Mcm9 (minichromosome maintenance 9 homologous recombination repair factor): Mcm9<tm1.1Geno>/Mcm9<tm1.1Geno> PMID:22771120
- Rad54b (RAD54 homolog B (S. cerevisiae)): Rad54b<tm1Roka>/Rad54b<tm1Roka> PMID:16428451
- Elavl1 (ELAV like RNA binding protein 1): Elavl1<tm1.1Thla>/Elavl1<+> PMID:19884656
- Mcph1 (microcephaly, primary autosomal recessive 1): Mcph1<tm1.2Kali>/Mcph1<tm1.2Kali> PMID:20107607
- Apex1 (apurinic/apyrimidinic endonuclease 1): Apex1<tm1Djc>/Apex1<tm1Djc> PMID:9806499
- Ddx39b (DEAD box helicase 39b): Ddx39b<em1Cya>/Ddx39b<+> PMID:32989256
- Stat6 (signal transducer and activator of transcription 6): Stat6<tm1Jni>/Stat6<tm1Jni> PMID:19147789
- Parp2 (poly (ADP-ribose) polymerase family, member 2): Parp2<tm1Jmdm>/Parp2<tm1Jmdm> PMID:12727891
- Ang (angiogenin, ribonuclease, RNase A family, 5): Ang<tm1Dats>/Ang<tm1Dats> PMID:27518564
- Atm (ataxia telangiectasia mutated): Atm<tm1Awb>/Atm<tm1Awb> PMID:8689683; Atm<tm1Bal>/Atm<tm1Bal> PMID:8843193; Atm<tm1Fwa>/Atm<tm1Fwa> PMID:10716718
- Rad54l (RAD54 like (S. cerevisiae)): Rad54l<tm1Jhjh>/Rad54l<tm1Jhjh> PMID:16428451
- Pnp (purine-nucleoside phosphorylase): Pnp<tm1Cmr>/Pnp<tm1Cmr> PMID:10859343
- Dclre1c (DNA cross-link repair 1C): Dclre1c<tm1Jsek>/Dclre1c<tm1Jsek> PMID:19349461; Dclre1c<tm1Fwa>/Dclre1c<tm1Fwa> PMID:19349461
- Ptgs1 (prostaglandin-endoperoxide synthase 1): Ptgs1<tm1Unc>/Ptgs1<tm1Unc> PMID:11052981
- Prkdc (protein kinase, DNA activated, catalytic polypeptide): Prkdc<dxnph>/Prkdc<dxnph> PMID:11280730; Prkdc<Tg(INS-PDE2)5-1Lmb>/? PMID:10805749; Prkdc<tm1Gcl>/Prkdc<tm1Gcl> PMID:9990036; 1 more
- Brca1 (breast cancer 1, early onset): Brca1<tm1Cxd>/Brca1<tm1Cxd> PMID:9872327; Brca1<tm2.1Cxd>/Brca1<tm2.1Cxd> PMID:12555066; Brca1<tm5.1Cxd>/Brca1<tm5.1Cxd> PMID:19996295
- Rnf8 (ring finger protein 8): Rnf8<Gt(RRR260)Byg>/Rnf8<Gt(RRR260)Byg> PMID:20385750; Rnf8<Gt(AS0574)Wtsi>/Rnf8<Gt(AS0574)Wtsi> PMID:20385750; Rnf8<Gt(AS0574)Wtsi>/Rnf8<+> PMID:20385750
- Xrcc4 (X-ray repair complementing 4): Xrcc4<tm1Fwa>/Xrcc4<tm1Fwa> PMID:17360556
- Cdkn1a (cyclin dependent kinase inhibitor 1A): Cdkn1a<tm1Tyj>/Cdkn1a<tm1Tyj> PMID:11507077
- Ccng1 (cyclin G1): Ccng1<tm1Noj>/Ccng1<tm1Noj> PMID:11423978
- Rad9b (RAD9 checkpoint clamp component B): Rad9b<tm1Lieb>/Rad9b<tm1Lieb> PMID:20842695; Rad9b<tm1Lieb>/Rad9b<+> PMID:20842695
- Trp73 (transformation related protein 73): Trp73<tm2Mak>/Trp73<tm2Mak> PMID:20194434
- Cradd (CASP2 and RIPK1 domain containing adaptor with death domain): Cradd<tm1Mak>/Cradd<tm1Mak> PMID:16183742
- Mcm8 (minichromosome maintenance 8 homologous recombination repair factor): Mcm8<tm1.1Geno>/Mcm8<tm1.1Geno> PMID:22771120
- Eef1a2 (eukaryotic translation elongation factor 1 alpha 2): Eef1a2<wst>/Eef1a2<wst> PMID:7078649
- Xrcc6 (X-ray repair cross complementing 6): Xrcc6<tm1Fwa>/Xrcc6<tm1Fwa> PMID:9390689
- Lig4 (ligase IV, DNA, ATP-dependent): Lig4<tm1Fwa>/Lig4<tm1Fwa> PMID:9823897; Lig4<tm2.1Fwa>/Lig4<tm2.1Fwa> PMID:20133615
- Uimc1 (ubiquitin interaction motif containing 1): Uimc1<Gt(RRN158)Byg>/Uimc1<Gt(RRN158)Byg> PMID:22539352
- Sod2 (superoxide dismutase 2, mitochondrial): Sod2<tm1(rtTA*M2,tetO)Jsg>/Sod2<tm1(rtTA*M2,tetO)Jsg> PMID:23862693
- Wee1 (WEE 1 homolog 1 (S. pombe)): Wee1<tm1.1Cxd>/Wee1<tm1.1Cxd> PMID:16810330
- Swap70 (SWA-70 protein): Swap70<tm1Jess>/Swap70<tm1Jess> PMID:11500831
- Parp14 (poly (ADP-ribose) polymerase family, member 14): Parp14<Gt(OST415485)Lex>/Parp14<Gt(OST415485)Lex> PMID:19147789
- Rad51 (RAD51 recombinase): Rad51<tm1Hst>/Rad51<tm1Hst> PMID:8943369
- Abraxas1 (BRCA1 A complex subunit): Abraxas1<tm1.1Bwng>/Abraxas1<tm1.1Bwng> PMID:25066119
- Bad (BCL2-associated agonist of cell death): Bad<tm1Sjk>/Bad<tm1Sjk> PMID:12876200
- Sirt1 (sirtuin 1): Sirt1<tm1.1Cxd>/Sirt1<tm1.1Cxd> PMID:18835033

Phenotype: increased cellular sensitivity to gamma-irradiation induced cell death
increased incidence of cell death following exposure to gamma-irradiation
Identifier: MP:0002007
Synonyms: decreased cellular resistance to gamma-irradiation; increased cellular susceptibility to gamma-irradiation
Parent terms: is a increased cellular sensitivity to ionizing radiation induced cell death
